Gene list: Muscular dystrophy
Species: Homo sapiens
Database: Enrichr library Rare Diseases GeneRIF Gene Lists
Set type: genes associated with a disease
Resource: https://www.ncbi.nlm.nih.gov/gene/about-generif

Genes (126):
AQP4, TOR1AIP1, FAT1, RAN, DTNB, MBNL1, SCN4A, NRL, SGCA, MBNL2, CLCN1, B3GALNT2, SGCG, POMT1, SNTA1, COL6A3, CAVIN1, BIN1, SOD1, POPDC1, MTOR, SGCB, BANF1, MMP2, CNBP,
COL6A6, FRG2, FHL1, TRAPPC11, MYOT, LTBP4, RYR1, TNF, RXYLT1, GNE, WWTR1, FKRP, SELENON, HNRNPA2B1, COL6A2, TTN, STIM1, MEF2C, PABPN1, INSR, CELF1, MYH7, POMK, UTRN, LMNA,
PFKM, DAG1, TNPO3, SUN1, CRPPA, MIR31, SMCHD1, LAMA2, CAPN3, COL6A1, TIA1, POGLUT1, CACNA1S, TRIM32, AHNAK, YAP1, FSHMD1A, POMT2, CAV1, FRG1, SPP1, STAU1, TMEM43, CAV3, DES,
DNAJB6, DUX4L1, NOTCH1, DUX4, INPP5K, MSTN, CHKB, ATP2A1, VCP, PLA2G6, LARGE1, PLCB1, TARDBP, CDKN2A, B4GAT1, HNRNPA1, ANO5, CDKN1A, FN1, THBS1, SCN5A, NF1, ADSS1, FKTN, LDB3,
GMPPB, TRIM72, PAX7, FLNC, HTT, RBFOX1, TEAD1, DYSF, ADIPOQ, PLEC, POMGNT2, EMD, MIR206, DMD, POMGNT1, BCL2, SYNE1, STAT3, TCAP, MATR3, LAMA1, DMPK, COL6A5, TP53, ACTA1,
NOS1
